Organism: Homo sapiens
Source: ChEA3 tissue library, lung
Content: genes co-expressed with the factor in samples of this tissue

Co-expressed genes (300):
AC017104.4, MREGP1, RP4-597N16.1, RP1-101K10.4, AP001331.1, RP4-612B18.3, ZNF285BP, LRIT3, PHB1P6, OR2H5P, HMGB3P10, SRRM5, RPS15AP36, PHB1P5, RP11-66N11.6, FOXD4L6, SPMIP10, RP11-197B12.1, AC090286.2, ZKSCAN8P2, FDPSP8, FOXD4L1, AK4P5, DCAF4L1, VHLL,
AP002530.2, GS1-304P7.1, AC117947.1, ZNF519P4, MRPL40P1, RP11-565J7.1, DBIP2, GPR62, TUBB2B, CLCP2, FREY1, RP11-447H19.2, HOXD13, FOXD4L4, UBL4B, RP11-734C14.2, RP11-1021O19.2, RP11-325P15.1, GS1-304P7.2, LRRIQ4, CFL1P8, TMEM183AP1, CENPL, MSX2, AP002414.1,
CDH24, MEP1B, VCX, CNTF, AC018641.7, RP11-488L18.6, DLX5, OR11M1P, HMGN1P13, RPL12P30, RP3-336K20__B.2, ACNATP, AL022345.7, RP11-38J22.2, RP5-1099C19.2, HNRNPA1, RP11-216N14.5, HNRNPA0, FAM169A, CBX2, EIF3LP3, DCAF12L1, ADAM1A, SOX9, OR2H2,
AC009336.19, RP11-1167A19.6, SLC25A18P1, RP11-490D19.11, MYLK2, AC005740.4, CORT, HELT, SEPTIN14P12, HOXC10, RP11-296L22.7, RP11-460N20.7, RPL19P1, FEN1, RNF225, EIF3KP1, KRT28, DHX9, ZNF90P2, UBE2QL1, GBX1, AC013439.4, RP11-108F13.2, PPAN-P2RY11, MTA2,
VN1R90P, KRT18P37, RP11-361M10.3, RP11-751K21.1, CDCA5, HOXC9, UTS2R, PDCL2, CDH22, HNRNPR, FOXI1, LIN9, ZBTB12, PCNPP1, CTD-2008P7.6, RP11-161H23.10, H2BW2, PRPS1P2, SEPHS1, TUBB, DIRAS1, RP11-158C21.2, HOXC11, SOWAHA, FXYD6P1,
LL0XNC01-240C2.1, TCP10L, HNRNPF, PTMAP1, AL022345.10, AMY2A, NANOGP7, TIGD3, RP11-466G12.3, FBXO5, CTD-2367A17.1, KLHL14, LMNB1, LRRC66, KRT8P36, RORB, RP5-967N21.2, CMYA5, KRT8P50, HNRNPA3, RBM8A, EEF1A1P39, ST8SIA2, KIF18B, RP11-974F13.1,
RP11-864J10.2, PPM1AP1, ZNF833P, Z95704.3, PCDH19, ACTG1P3, E2F8, EBAG9P1, GTF3C4, RP11-326L17.1, RAB5CP2, CATSPERQ, FOXD4L3, GUCA1B, SETD1B, RP11-49I11.3, H3-3A, MARK2P9, CCSAP, RP11-472B18.1, MRPS16P3, RP11-723O4.3, RRH, IGLVIVOR22-2, TARDBP,
UCK1, ZBTB6, ADNP2, ZWINT, TXNDC16, GSTM3P1, KRT8P29, LRRC14B, AMH, RP11-58A17.3, BCL7A, PAK6, SPIN4, TLCD5, FOXM1, TEX14BP, PCDHB2, RNF182, YWHAG, CLDN15, CS, RP11-115N12.1, TECTA, RP11-461O14.3, MIEF1,
TXNRD3, SMG7, DUSP26, GHC-602D8.2, RP11-816B4.1, RUMY4, CDK5R1, CHMP4BP1, POLE3, ZNF24, AVPR1B, PRCC, CDK2, RP13-128O4.3, GTSE1, CCNE1, PATL1, RP11-381E24.1, OR2T8, CBX8, RP11-121C6.4, NODAL, PKMP3, RPRD1A, RP3-461F17.1,
HMGB3P24, IFNA5, HMGB2, CBX1, A3GALT2, RP11-488L18.3, TRMU, ZNF510, QRFP, METTL13, MCM7, ASS1P2, GRIK2, ACTBP12, SRSF1, CERS6, HOXA9, RP3-461F17.2, GPRIN1, LPGAT1, SZRD1, RUMY3, POGK, DUTP6, PITX2,
POU2AF3, PNN, CBX1P3, SPINDOC, ELAVL2, ZNF776, YY1, HMGN5, HCN3, FAM111B, UBR7, COL2A1, RP11-484D4.3, COL11A2, SLC45A2, FAM194C, CAVIN4, FOXD4, MYL12BP1, ADGRB2, OR7M1P, TCF19, RP11-697E2.9, GRPEL2, CHERP,
RNF40, FBXO45, CNP, NUP62, SGTA, RCC2P6, CADM4, NEK2, GPR156, BCLAF1, PHF13, TWNK, MAGEF1, ANP32A, PANX2, ASF1B, ZNF664, DCUN1D2, RBM15B, C1DP4, TOMM20, CKAP2L, BRI3BP, MARCKSL1, OPN1SW

Transcription factor: POU4F3 (POU class 4 homeobox 3)
